Organism: Homo sapiens
Source: Harmonizome dataset Allen Brain Atlas Prenatal Human Brain Tissue Gene Expression Profiles
Set type: tissue
Association: gene-tissue associations by differential expression of gene across tissues
Measurement: gene expression by microarray

High expression (506):
SPATA16, PPP1R26, GTPBP2, RASD1, ZBED2, PPFIBP2, OPHN1, PPP2R2B, C1QTNF2, ZBTB20, OR52L1, PCDHB2, IRF2BP1, KCNH8, LINC01548, SEMA4D, TTTY22, ZDHHC23, UGT2A1, LOC100130171, TBC1D27P, AKAP13, DIAPH1, SLC27A1, LATS2,
RALGAPB, PCDHGB7, ARPIN, PCDHGC3, IDI2, PCDH20, ARSF, NPTXR, PKP2, NCKAP5, SSX5, FOXR1, CSF1, ZKSCAN8, TMEM273, SEC14L5, TMEM181, PPP2R3A, TMT1B, MYH3, PDE12, RHBDD1, LINC02877, UTP11, LRRC55,
CEP85L, TTTY21, APBA2, FCRL5, ADGRB2, ATP4B, UNC79, LGALS9B, PRSS12, RTP3, RPS4X, NRP1, ADAMTS4, SPANXN3, IRF2BP2, LIPN, SLC8B1, HPCA, CTAGE6, DYNLT1, MTMR4, DISP3, PDHA1, CRYAB, CAAP1,
TPRX1, VENTX, KIF1A, GRTP1, CLSTN2, PCDHB10, VNN1, KIF26B, ZNF41, BAHD1, ACTL7A, FOXR2, ARHGEF3, LINC01554, CYP2B7P, GLYAT, SERGEF, TNFSF18, OR2D2, LINC00545, ANKRD18DP, MRGPRE, CCT8, ST6GALNAC1, CLPSL1,
CCDC163, TIPE3, ZNF608, TXNL4B, SEMA6C, PTK7, CASP10, FAM149A, TMEM219, COX6C, ZNF804B, LRP8, P2RY6, SHISA6, SORT1, TAS2R40, HAPSTR1, BLNK, DTD2, SUFU, GPRIN2, CNTROB, GAPVD1, PPP1R2, PCDHGB1,
LRRC75A, CXCR1, PCDHGB3, SH3RF3, NEUROG3, ZNF436, ZBTB43, H1-8, TJAP1, CALHM5, NANP, LINC00839, LITATS1, VTI1A, OCRL, SRRM4, LRRC31, RPL10L, TMEM45B, ZNF148, ZBTB3, FER1L5, MSTN, ZKSCAN2, NAA25,
FOXD2-AS1, DENND3, APOBEC4, PDE3B, SILC1, HOXD12, MAGI2, SEZ6L, METTL13, PPP4R1L, P2RX1, ITGB7, RNF146, RAET1E, TMEM214, CD96, GPBAR1, ZNF770, EPHA2, TRIM68, POMK, RRM2B, PGBD5, OR2M7, ABCC10,
FCAR, OTUD6B, OR8G1, NSD1, RPL27, OR7E91P, DNAJB3P, NSUN2, OLFM4, KCNA2, SUSD1, CRNN, ZNF30, ACO1, MTERF4, SLCO1A2, RPS12, MEF2D, OR9G4, ZNF829, CLRN2, ADA2, AMPH, ADAMTS3, FUT7,
TSPAN18, ALDH9A1, SLFN12L, TRIML2, NRIP3, RERG, BTBD9, ZAP70, NCOR2, USB1, CYTL1, ZNF77, INTS3, MED26, TRHR, CSH1, OR6X1, ZNF215, PAG1, TXLNGY, LYPD4, ZNF133, NFIA, TGFBR1, NANOS2,
BLVRB, CD177, RPS25, ST7L, TOP2B, PLCXD2, SP2, TXNDC16, B4GALT1, LOC727799, SOSTDC1, ALPK1, LINC00475, ZNF585B, FFAR2, RNF212, PLEKHM1, KLHDC7A, MS4A3, ZNF619, C20orf202, MED9, VAX2, MIEF1, DNAJC18,
C6orf15, FREM2, CCSER1, SLC25A30, GAL3ST2, KPNA1, NXPE1, RPS23, PHLDA1, KLF4, SMPX, CFAP141, EMX2, KCNAB1, RNF11, ZNF704, POSTN, PEDS1-UBE2V1, ZNF80, LETM2, NFIB, IL1RAPL2, GIMAP6, SLC6A16, DCP1A,
CAMK1D, ARHGAP1, SPRR2C, CD1A, CRLF3, RARG, OAS1, HYKK, KLK1, TRPC6, ZNF221, MED30, KCTD16, MYH9, EDEM2, FIBCD1, KDM4A, CEP164, CCL16, UBE2H, LILRB1, NLRP11, MBD5, RAB3D, CD300LF,
MMP1, DISC1, SDK1, KCNB2, FAM227B, DSCAML1, SH3PXD2A, LTO1, OLR1, FGFRL1, ELAPOR1, VANGL2, PCGF2, OR2V2, CCP110, CLDN20, SGK1, POTEI, GAPT, GLRX, ACAD10, HIPK3, TLR10, PTX3, TMEM196,
VENTXP1, GCC1, ALX1, GABRA2, LMOD3, PCDHB18P, KLHL35, GNAT2, VPS37C, ZNF558, CCNB1IP1, MUC12, CILP2, KLHL10, EFNA1, SPRR2A, KIF12, NRDC, TXNIP, SLC25A51, SPMIP8, FYB2, LAPTM4A, PLPPR1, VASH1,
FAM53A, ADGRE3, ADAM33, CISH, GFRA2, TBC1D19, GYS2, ZNF862, RPL32, COPA, SFXN4, LINC01191, FAM194C, RPS13, HFE, TAMM41, MAFB, HTR3B, TAS2R43, HDAC7, FCGR2A, KRT38, TSHR, HECTD3, OR6K3,
SPART-AS1, ZXDB, ZNF677, TMEM150A, GMDS, DCC, LCE1B, TMEM59, ST6GALNAC4, CCM2L, SHPK, NR5A1, ZNRF4, GTF3C2, EEF1A1, SERPINB4, SUSD6, CNN1, VPS18, TRIM35, CTAGE11P, OR6B3, CD3G, CACNG5, SLC26A1,
UNKL, DOK7, TRIM31, TMPRSS15, ANXA7, WASH2P, ZNF506, AK4, FOXN3-AS2, TMCO2, OR8I2, GATAD2A, LTBP4, PLA2G2C, BHMT2, MARF1, TMEM140, FGD4, VXN, OR5A2, FOXA2, PCNX2, SEC61B, SERPINB3, PAXIP1-AS2,
POU2F3, MS4A6E, SIRPG, APOBEC3H, PDLIM1, RAPSN, DDAH2, MYCNOS, RPL38, WDFY4, STX3, LOC100288908, HDAC6, NELL1, APOD, LOC440084, RPL10, CCL20, FAR2P1, HCLS1, HMX1, AR, PDX1, ASPRV1, SPANXN4,
ZFP91, ZSCAN1, SST, ZNF701, HSPB2, NMRK1, NPTX1, PAPPA, HSD17B10, CARD14, ZSWIM3, LCT, THSD1, PDGFRA, NTRK3, FSCN3, BEX3, GFM2, CMTR1, IL23A, CSTF3, ZNF25, AKT2, RIOX1, GPC2,
RPL19, CALCOCO1, PCBP1-AS1, BUD23, ZNF16, ANGEL2, VN1R64P, DTNB, SLC12A8, AOPEP, KNCN, CDK13, SLFN14, FRAT1, LAIR2, SAYSD1, TSSK2, GPR146, NALF2, ADAT3, CSE1L, NEBL, ESR2, IQSEC3P3, LYPD8,
ARHGEF19, REL, TMEM41A, CYP2R1, DAZ1, PARD6G-AS1

Low expression (398):
MCEE, USP46, COA1, LOC646719, CHML, PIGL, TAPT1, AFG1L, NMUR1, FUT8, GLUD1, ATF7IP2, NFATC2IP, AGL, CADM2, RBM24, GLUD2, PRH2, C5orf24, FKBP4, CCDC88A, ALG11, C3orf62, LEFTY1, ZNF793,
CYP11A1, RMDN2, DORIP1, HPDL, CCDC102B, NCCRP1, CISD2, IRAK1, SPRING1, ANKRD20A13P, ZYX, NR2F6, CHMP4B, ISOC1, CAPN2, TKFC, OVGP1, LOC100128398, CAPNS2, RABEPK, CDK10, CENPS, CBLN2, PLAAT1, LRRC37A4P,
TIMP2, PELP1, KRT10, DNAH7, ZMAT5, TET2, CSMD2, ZBTB11-AS1, C17orf75, FIGNL2, PGAP6, LTB, SECISBP2L, PLCXD1, PPA2, MMP9, FAM86JP, ERCC8, IFT122, CDK16, SDC1, L3MBTL3, CNPY3, TAL2, BTBD1,
COA8, SLC60A1, PRSS56, PIGB, TMEM165, KCNA6, PERP, MOK, SDHA, TRIT1, PTBP3, VPS33A, ZNF227, CAB39, SARDH, ZNF599, LSG1, CBX3P2, FAM131C, VKORC1L1, PPP1R14A, LOC100133091, SS18L1, CTC1, LPCAT4,
MACF1, ACTL10, APOA4, FBXO36, CNIH1, SCAI, NOP14-AS1, SLC4A9, COX17, NUDT12, TYW5, TSHZ2, FRMPD2, SLC38A10, PRXL2B, GCLC, CD59, PRSS23, GNPTG, GRIP2, SCMH1, PITPNB, TBC1D12, ZDHHC11, PMS2P2,
BRI3BP, LOC441666, FGF17, CIMIP1, SKP2, CRMA, RPUSD3, RBM19, ADCY7, C2CD2, ERMP1, ARL10, SLC38A6, ITGA9, LOC643923, RNF115, MCC, LGALS13, SEC22C, FLJ16124, GPR88, GRB10, SLC25A40, TMEM65, KRT3,
USP51, TES, BTBD2, CLEC2A, NXPH2, STK4, SCLY, GALNT3, PPIP5K2, NUP62CL, PCED1B, SLC27A3, SLC25A10, E2F4, POLD3, TPTE, LRPAP1, LOC220729, TUBB8, CTSL3P, AQP3, SBDSP1, F2RL3, LIMK2, LNP1,
ZMYND11, ZDHHC2, FAM86B1, LOC100128164, TIGD2, LMTK1, SAPCD1, CHPT1, STX1B, CTH, DHRS7, ABHD13, ASAP2, FAM13C, GALT, LONRF3, FASTKD2, NRBP2, ZNF665, KRTAP10-11, TRAPPC6B, IDI1, STT3B, ADGRL2, RAB11FIP1,
DCAF17, JMJD7, C22orf23, RNF19A, KLHL31, ZFAND4, PPIG, OR10J3, OR1A2, SPR, BBS5, ALPL, NEK11, HMGB3, DHRS4-AS1, CCDC124, PRPH2, COPS7A, SULT2B1, DKFZp434L192, CENPVL1, LOC653653, SLC25A15, KRT10-AS1, FAM86C1P,
LOC100286895, OR2T2, LOC391322, CLK4, LOC400684, DNAAF19, USP25, LOC100131564, PNMA8A, TTLL11, WDR97, LOC375196, EBF2, BTBD3, PCED1A, LOC646999, PRR5L, IGLL1, CTSL, PSMA3-AS1, PAX9, DENND4B, CERS5, TCN2, MTMR8,
PIN1, ZIM2, TWF1, ARL5A, GIT1, SUSD2, PDE4B, MBOAT1, DNAJB2, FAM171A2, SOD3, CENPT, STK24, HHATL, SESN3, OGG1, SSU72P1, PRPS1L1, TMEM260, GDPD1, L3MBTL2, TSPAN10, FOXN3-AS1, GTPBP6, SBDS,
HESX1, CPEB2, JAM3, MATN1-AS1, LOC100294391, DGLUCY, GEMIN7, HDC, PRR16, ISCA1, TLE1, FTCDNL1, COL9A2, STARD3, ATG4D, PILRA, SERF1B, TRDMT1, ERI3, SCN3A, GUCY2GP, TMEM222, ING2, PMS2P1, SERF1A,
GOLM2, HMGB3P24, RNF217, KCNN1, KRTAP20-2, INIP, CROCC, RLF, POR, CCDC183, CFP, MIA, LINC01128, SLFNL1, ATN1, HGSNAT, NUDT13, LOC100130357, EWSR1, NAP1L4, DCK, MRC1, FLJ38668, TMEM163, NADK,
ATXN7L3, ARNT, GATB, PIDD1, C12orf43, OR14C36, TAS2R10, PTPRCAP, ARID3A, SMOC2, SUPT7L, OCM2, MAD1L1, NAT2, AP2M1, SLC12A6, TTLL12, SLC38A12, TOX, TBX1, TMUB1, LYPLA2P1, TBL3, COMMD8, MTUS1,
TMEM50B, CISD3, ABCA5, ADK, MAP2K6, DTX2P1-UPK3BP1-PMS2P11, LOC253842, CFAP410, PSMD5, VPS52, CHAC2, TTC33, ENTPD7, PPM1K, TARS3, DHRS12, THAP6, OTULIN, CNTN3, TMEM95, TCERG1L, PLK2, SMCO4, TTC39C, KIAA0319L,
SMIM24, ABHD17C, AKAP17A, SLC26A6, DNER, TRNT1, RPAP3, RHBDL3, MAN2C1, BMS1P20, ST3GAL5, SCRN3, SPACA1, AGBL4, MTG2, SLC2A13, ZNF365, KLHDC1, TBC1D5, DUOXA1, TPSG1, SOX8, ZSCAN12

Set: stratum oriens of caudal CA1
